GO0072107 positive regulation of ureteric bud formation
Homo sapiens, miEAA, miRWalk GO mature

microRNAs (16):
- hsa-miR-1-3p
- hsa-miR-124-3p
- hsa-miR-128-3p
- hsa-miR-130b-3p
- hsa-miR-132-3p
- hsa-miR-148b-3p
- hsa-miR-185-5p
- hsa-miR-192-5p
- hsa-miR-193b-3p
- hsa-miR-19b-3p
- hsa-miR-215-5p
- hsa-miR-26b-5p
- hsa-miR-320a-3p
- hsa-miR-324-3p
- hsa-miR-7-5p
- hsa-miR-92a-3p
